Transcription factor: ZKSCAN8 (zinc finger with KRAB and SCAN domains 8)
Species: Homo sapiens
Database: ChEA3 tissue library, endocrine glands
Content: genes co-expressed with the factor in samples of this tissue

Co-expressed genes (300):
LTN1 ZBTB34 UBE4A FOXJ3 MKLN1 CELF1 PAXBP1 ZNF12 AGFG1 NUFIP2 ZNF451 RLF TUT7 ANKRD17 SEC61A2 RBM33 PTAR1 RBM15 REST LIN54 GS1-124K5.12 CMTR2 ZNF441 TAS2R46 ZNF136
MFAP3 M6PR E2F3 ZBTB1 RBM27 MYSM1 NBPF14 ZBTB11 VEZF1 GAPVD1 RP11-393I2.2 ZNF407 RASAL2 ARHGAP5 CHD1 NUP153 PUM1 KLHL11 ARL5B NRF1 USPL1 SYNJ1 HECTD2 DDX6 CCNT2
ARL13B ARL8B TOPORS CCNT1 SRP54 ZNF654 USP36 RP11-767N6.2 LCORL NUP58 FUBP1 HMGB1P14 CHD8 ADAM20 ZNF35 CLTC CTDSPL2 ZNF292 ZNF644 MTND4P32 SPDYE16 ANKHD1 CTD-2540L5.9 REV3L RP4-814D15.1
BRAF NEMP1 LAMP2 RALGAPA1P1 TRIM3 BAG4 ABHD17B ZNF627 MOB1A UBR4 SMG1 SPAG9 YES1 SLK RAB3GAP2 BRWD3 HNRNPK SLC19A2 BLZF1 UVRAG PPP1R12A CTBP2P8 CD164 BTBD1 POLR3D
KPNA4 RCOR1 SOCS4 MTND5P26 PRPS1P2 RRAGD AFTPH KCTD7 RP11-225N10.3 TAF9B TMEM38B RPRD1B MXD1 FASTKD2 SON ERBIN PANK3 UBXN7 HEATR1 SCAF8 ZNF695 ATG14 IFRD1 ZNF700 GCNT7
ZNF473 GORAB VPS26C ZNF398 ZNF317 KDM6A NEU1 MORC3 ZNF484 WDR20 SKIL NFYA RRN3 B3GNT5 UHRF2 RLIM ZNF281 HEXB TYRO3P FRYL PWWP2A ASH1L HBP1 FEM1C FERMT2
RP11-18B3.2 NPAT TET3 ZSWIM6 RAD18 XRCC3 PHB1P12 SCYL2 ZNF782 ZNF433 RP11-114M5.1 ATP6V1B2 PPAT RP11-1070B7.3 OCLM PI4K2A ARHGAP12 SF3B1 ELL LPIN2 ATP11B HOXA1 RBM12 SRFBP1 QSOX2
RAB8B ETF1 GATAD2B TET2 USP32 USP24 HACD2 MARK2P8 ARRDC3 RPL23AP30 RBM24 GNG12 SRPK2 ZSCAN20 ZNF146 TRPM7 FERP1 LGALS8 VMA21 SDCBP TEX10 RBL1 FBXW7 AC092641.2 GEM
TMPPE FHIP1A POU2F1 WDR49 DHX8 ZNF878 SHOX2 RP11-274B21.1 RP11-392O18.2 ZC3H11A SEC24B ADAM17 C1GALT1 SGPP1 ZFYVE1 TAF9 NOTCH2NLA CBX5P1 MTCYBP32 RAD17P2 RP11-192M23.1 LAMTOR3 PPP1R15A RNF114 RPL21P121
DDX18P1 DDX20 ZNF207 EIF4EP1 KYAT1 TAS2R18P ZBED6 PEX13 ZNF625 TMPRSS15 LARP1B FOXN2 ZBTB10 SENP1 AKAP9 CHIC1 UBQLN1 DIP2B PTCD3 NFAT5 KLHL26 ADNP2 TWSG1 FNDC3B ACTG1P3
RP11-201O14.1 UHMK1 ZNF300 ILRUN CCDC93 PREPL TPST1 ZBTB6 ZNF800 TNRC6A ZNF805 MKRN2 RPS6KA3 SLC39A14 SCML1 MED1 POLR3F ATF6 KBTBD11-OT1 TMBIM6 DIS3 ZNF670 AC006539.3 SWT1 PPP2R2A
COX6A1P2 QKI DMRTA1 NOTCH2 DYRK3 RNF138 SMCHD1 EAF1 RP11-157K17.5 OSTM1 BAZ1B TATDN1P1 AP004289.1 ZBTB9 ODC1 RP3-522J7.5 ZBTB40 ATP8A2P2 PSEN1 CTD-2522E6.4 PLD6 TNKS2 ZNF887P ATAD1 SEPTIN7P6
